TAGLN2 (Homo sapiens): relations recorded in MSigDB transcription factor motif sets

TAGLN2 has its expression controlled by BACH1; BACH2; CREB1; E4F1; ELK1; ESRRA; ETS2; FOXA1; HNF4A; JUN; MYC; SP1; TCF3; ZEB1.